# lipopeptide binding

Organism: Rattus norvegicus
Source: Gene Ontology annotations
Aspect: molecular function
Evidence codes: IBA biological aspect of ancestor; IDA direct assay; IEA electronic annotation; IMP mutant phenotype; ISO sequence orthology

Binding to a lipopeptide, any of a group of organic compounds comprising two or more amino acids linked by peptide bonds and containing a nonprotein group consisting of a lipid or lipids.

Genes annotated directly (6):
- Cd1d1 (CD1d1 molecule): enables, IBA
- Lbp (lipopolysaccharide binding protein): enables, ISO
- Tlr1 (toll-like receptor 1): enables, IDA PMID:16973131; IBA
- Tlr10 (toll like receptor 10): enables, IBA
- Tlr2 (toll-like receptor 2): enables, IMP PMID:18353287
- Tlr6 (toll-like receptor 6): enables, IMP PMID:18353287; IEA; ISO

Identifier: GO:0071723
Parent terms: is a lipid binding
Child terms with annotated genes: triacyl lipopeptide binding (1); diacyl lipopeptide binding (2)
